Gene list: Fazio Londe syndrome
Species: Homo sapiens
Database: Enrichr library Rare Diseases GeneRIF Gene Lists
Set type: genes associated with a disease
Resource: https://www.ncbi.nlm.nih.gov/gene/about-generif

Genes (25):
ABCB4, ACP1, ADARB1, APOE, FUS, GFAP, GH1, GNAS, GSTP1, HP, IGF1, INS, KEAP1, KIF5A, KIFAP3, MYL4, NFE2L2, REEP1, SLC52A1, SLC52A2, SLC52A3, SPAST, TTR, UBQLN1, UBQLN2
